Organism: Homo sapiens
Source: Probes & Drugs

Targets (6):
- GABRA2 (gamma-aminobutyric acid type A receptor subunit alpha2): positive allosteric modulator; biochemical pActivity 8.06; drug target
- GABRG2 (gamma-aminobutyric acid type A receptor subunit gamma2): cellular pActivity 7.7
- GABRA5 (gamma-aminobutyric acid type A receptor subunit alpha5): biochemical pActivity 5.78
- GABRA3 (gamma-aminobutyric acid type A receptor subunit alpha3): modulator; biochemical pActivity 8.51
- GABRA1 (gamma-aminobutyric acid type A receptor subunit alpha1): biochemical pActivity 9.3
- GABRB3 (gamma-aminobutyric acid type A receptor subunit beta3): cellular pActivity 7.7

Compound: AZD-6280
